# Gaucher's disease type II

Organism: Rattus norvegicus
Source: Alliance of Genome Resources disease annotations
Evidence codes: IEA electronic annotation

A Gaucher's disease characterized by rapid neurologic deterioration with cranial nerve and extrapyramidal tract involvement that has material basis in homozygous or compound heterozygous mutation in the GBA1 gene on chromosome 1q22.

Associated genes (1):
- Gba1 (glucosylceramidase beta 1): implicated via orthology, IEA based on GBA1 (Hsa), Gba1 (Mmu)

Identifier: DOID:0110958
Synonyms: acute cerebral Gaucher disease; acute neuronopathic Gaucher disease; Gaucher disease, acute neuronopathic type; Gaucher disease type 2; Gaucher disease, type II; GD2
Parent terms: is a Gaucher's disease
